NITRENDIPINE
Homo sapiens, DGIdb

Targets (10):
- ABCB1 (ATP binding cassette subfamily B member 1): PharmGKB
- AGTR1 (angiotensin II receptor type 1): PharmGKB
- CACNA1C (calcium voltage-gated channel subunit alpha1 C): blocker; ChEMBL
- CACNA1D (calcium voltage-gated channel subunit alpha1 D): blocker, inhibitor; ChEMBL, GuideToPharmacology
- CACNA1F (calcium voltage-gated channel subunit alpha1 F): blocker, inhibitor; ChEMBL, GuideToPharmacology
- CACNA1S (calcium voltage-gated channel subunit alpha1 S): blocker; ChEMBL
- CACNA2D1 (calcium voltage-gated channel auxiliary subunit alpha2delta 1): TTD
- CACNG1 (calcium voltage-gated channel auxiliary subunit gamma 1): TEND, TdgClinicalTrial
- KCNH2 (potassium voltage-gated channel subfamily H member 2): PharmGKB
- KCNN4 (potassium calcium-activated channel subfamily N member 4): blocker; GuideToPharmacology
